Phenotype: abnormal striatum morphology
Species: Mus musculus
Database: Mouse Genome Informatics, Mammalian Phenotype annotations of single-gene genotypes
Description: any structural anomaly of a large cluster of dopaminergic nerve cells, consisting of the caudate nucleus and the putamen, that controls movement, balance, and walking
Identifier: MP:0004077
Synonyms: abnormal neostriatum morphology; abnormal striate body
Parent terms: is a abnormal telencephalon morphology; is a abnormal basal ganglion morphology
Child terms with annotated genes: abnormal dorsal striatum morphology (18); abnormal ventral striatum morphology (9); abnormal medium spiny neuron morphology (8); increased striatum size (3); decreased striatum size (23)

Genes whose perturbation gives this phenotype (39):
- Arx (aristaless related homeobox): Arx<tm1.1Jno>/Y PMID:19587282
- Bdnf (brain derived neurotrophic factor): Bdnf<tm1Jben>/Bdnf<+> PMID:16478623
- Cbarp (calcium channel, voltage-dependent, beta subunit associated regulatory protein): Cbarp<em1Dsb>/Cbarp<em1Dsb> PMID:30673609
- Cdk5r1 (cyclin dependent kinase 5, regulatory subunit 1): Cdk5r1<tm1Lht>/Cdk5r1<tm1Lht> PMID:9010203
- ckr (chakragati): ckr/ckr PMID:14709346
- Dclk3 (doublecortin-like kinase 3): Dclk3<tm1.2Geno>/Dclk3<tm1.2Geno> PMID:39908340
- Dlg4 (discs large MAGUK scaffold protein 4): Dlg4<tm1Grnt>/Dlg4<tm1Grnt> PMID:16677619
- Dlgap3 (DLG associated protein 3): Dlgap3<tm1Gfng>/Dlgap3<tm1Gfng> PMID:17713528
- Ebf1 (early B cell factor 1): Ebf1<tm1Rug>/Ebf1<tm1Rug> PMID:10556054
- Foxc1 (forkhead box C1): Foxc1<ch>/Foxc1<ch>
- Fuz (fuzzy planar cell polarity protein): Fuz<Gt(OSTGST001398)Lex>/Fuz<Gt(OSTGST001398)Lex> PMID:21935430
- Fzd3 (frizzled class receptor 3): Fzd3<tm1Nat>/Fzd3<tm1Nat> PMID:12351730
- Gba1 (glucosylceramidase beta 1): Gba1<tm1.1Eginn>/Gba1<tm1.1Eginn> PMID:24388731; Gba1<tm2.1Eginn>/Gba1<tm2.1Eginn> PMID:24388731
- Gpr6 (G protein-coupled receptor 6): Gpr6<tm1Dgen>/Gpr6<tm1Dgen> PMID:17934457
- Hdc (histidine decarboxylase): Hdc<tm1Nagy>/Hdc<tm1Nagy> PMID:24411733; Hdc<tm1Nagy>/Hdc<+> PMID:24411733
- Hsf1 (heat shock factor 1): Hsf1<tm1Ijb>/Hsf1<tm1Ijb> PMID:15183515
- Htt (huntingtin): Htt<tm2Detl>/Htt<tm2Detl> PMID:17715336; Htt<tm7Mem>/Htt<tm7Mem> PMID:9398841; Htt<tm1Mem>/Htt<tm7Mem> PMID:9398841; 7 more
- Lig4 (ligase IV, DNA, ATP-dependent): Lig4<tm1Fwa>/Lig4<tm1Fwa> PMID:10716994
- Llgl1 (LLGL1 scribble cell polarity complex component): Llgl1<tm1.1Vv>/Llgl1<tm1.1Vv> PMID:15037549
- Lynx1 (Ly6/neurotoxin 1): Lynx1<tm1Htz>/Lynx1<tm1Htz> PMID:16950157
- Manba (mannosidase, beta A, lysosomal): Manba<tm1Khf>/Manba<tm1Khf> PMID:16377659
- Ngf (nerve growth factor): Ngf<tm1(NGF*)Cat>/Ngf<tm1(NGF*)Cat> PMID:30612733
- Nsmf (NMDA receptor synaptonuclear signaling and neuronal migration factor): Nsmf<tm1.2Mrkr>/Nsmf<tm1.2Mrkr> PMID:26977770
- Park7 (Parkinson disease (autosomal recessive, early onset) 7): Park7<tm1Dsp>/Park7<tm1Dsp> PMID:23019375
- Pfn2 (profilin 2): Pfn2<tm1Wit>/Pfn2<tm1Wit> PMID:17541406
- Phf8 (PHD finger protein 8): Phf8<tm1.1Hoch>/Y PMID:28485378
- Plxnb2 (plexin B2): Plxnb2<tm1Rkun>/Plxnb2<tm1Rkun> PMID:17554007
- Prickle1 (prickle planar cell polarity protein 1): Prickle1<tm1.2Asw>/Prickle1<tm1.2Asw> PMID:25190059
- Qki (quaking, KH domain containing RNA binding): Qki<qk-2J>/Qki<qk-2J>
- Rxrg (retinoid X receptor gamma): Rxrg<tm1Ysa>/Rxrg<tm1Ysa> PMID:10336693; Rxrg<tm2Ysa>/Rxrg<tm2Ysa> PMID:10336693
- Shank3 (SH3 and multiple ankyrin repeat domains 3): Shank3<tm2Gfng>/Shank3<tm2Gfng> PMID:21423165
- Slitrk5 (SLIT and NTRK-like family, member 5): Slitrk5<tm2Vlcg>/Slitrk5<tm2Vlcg> PMID:20418887
- Sox1 (SRY (sex determining region Y)-box 1): Sox1<tm1Vep>/Sox1<tm2Vep> PMID:15882093
- Sp9 (trans-acting transcription factor 9): Sp9<tm1.1Zyan>/Sp9<tm1.1Zyan> PMID:27452460
- Spp1 (secreted phosphoprotein 1): Spp1<tm1Blh>/Spp1<tm1Blh> PMID:17188882
- Xrcc6 (X-ray repair cross complementing 6): Xrcc6<tm1Fwa>/Xrcc6<tm1Fwa> PMID:10716994
- Zdhhc17 (zinc finger, DHHC domain containing 17): Zdhhc17<Gt(RRJ233)Byg>/Zdhhc17<Gt(RRJ233)Byg> PMID:21775500
- Zfp503 (zinc finger protein 503): Zfp503<tm1.1Lif>/Zfp503<tm1.1Lif> PMID:32170006
- Zic5 (zinc finger protein of the cerebellum 5): Zic5<tm1Sia>/Zic5<tm1Sia> PMID:15736266

Further genes annotated to more specific terms (38):
Arl6 Bbs1 Bbs7 Bicd2 Casp6 Cd81 Cep55 Chmp1a Clock Ctnnb1 Drd1 Dscam Foxg1 Gprin3 Gsx2 Gt(ROSA)26Sor Ireb2 Jakmip1 Lhx8 Lrrk2 Mkks Nr2f1 Pcdha Pitx3 Ppm1l
Reln Slc25a12 Slc9a6 Svbp Tor1a Trappc9 Trim67 Vangl2 Vps13a Wasf1 Zdhhc13 Zfp597 Zswim6
